nonanone chemotaxis defective
Caenorhabditis elegans, WormBase phenotype annotations

Failure to execute the characteristic response to nonanone compared to control. In C. elegans, nonanone is a repellant.

Identifier: WBPhenotype:0001234
Parent terms: is a odorant negative chemotaxis defective; is a nonanone chemotaxis variant

Genes whose perturbation gives this phenotype (6):
- che-3 (Cytoplasmic dynein 2 heavy chain 1): (allele) WBPaper00028386; (allele) WBPaper00041842
- nsy-1 (Mitogen-activated protein kinase kinase kinase nsy-1;mitogen-activated protein kinase kinase kinase): (allele) WBPaper00028386
- odr-3 (Guanine nucleotide-binding protein alpha-17 subunit): (allele) WBPaper00028386
- pmp-4 (ABC transporter domain-containing protein): (allele) WBPaper00060821
- selt-1.1 (Thioredoxin reductase-like selenoprotein T homolog selt-1.1): (allele) WBPaper00051003
- tax-4 (Cyclic nucleotide-gated channel): (allele) WBPaper00041842
